# mmu04960 Aldosterone regulated sodium reabsorption

Organism: Mus musculus
Source: miEAA, miRWalk Pathways mature

microRNAs (25):
mmu-miR-1a-3p mmu-mir-29a mmu-miR-324-3p mmu-miR-145a-5p mmu-miR-425-5p mmu-miR-26a-5p mmu-miR-541-5p mmu-miR-181a-5p mmu-miR-17-5p mmu-miR-340-5p mmu-miR-223-3p mmu-miR-205-5p mmu-miR-34b-5p mmu-miR-190a-5p mmu-miR-15a-5p mmu-miR-297a-5p mmu-miR-126a-3p mmu-miR-24-3p mmu-miR-7b-5p mmu-miR-9-5p mmu-miR-758-3p mmu-miR-136-5p mmu-miR-19b-3p mmu-miR-362-5p mmu-miR-124-3p
